CITED4 (Homo sapiens): relations recorded in MSigDB transcription factor motif sets

CITED4 has its expression controlled by ATP12A; CEBPA; CEBPB; ETS2; GATA1; IRF8; MEF2A; NF1; SP1; STAT5A; STAT5B; STAT6; TP53.